Organism: Homo sapiens
Source: Alliance of Genome Resources disease annotations
Evidence codes: IAGP association of genotype and phenotype

Associated genes (1):
- HSPD1 (heat shock protein family D (Hsp60) member 1): implicated, IAGP PMID:18571143; IAGP

Disease: hypomyelinating leukodystrophy 4
A hypomyelinating leukodystrophy characterized by autosomal recessive inheritance of hypotonia, nystagmus, psychomotor developmental delay, and severe hypomyelinating leukoencephalopathy that has material basis in homozygous mutation in the HSPD1 gene on chromosome 2q33.
Identifier: DOID:0060789
Synonyms: HLD4; MITCHAP60 disease; mitochondrial HSP60 chaperonopathy; Pelizaeus-Merzbacher-like disease due to HSPD1 mutation
Parent terms: is a autosomal recessive disease; is a hypomyelinating leukodystrophy; is a mitochondrial metabolism disease
